GAD Gene-Disease Associations
Organism: Homo sapiens
Source: Harmonizome
Gene-disease associations curated from genetic association studies

SLC6A4 (hypertension, pulmonary; raynaud disease; scleroderma, systemic; skin ulcer; systemic scleroderma; disease cluster belonging to disease group unknown (Genetic Association Database))
STAT6 (allergic diseases (bronchial asthma. atopic dermatitis and/or food-related anaphylaxis); disease cluster belonging to disease group immune (Genetic Association Database))
TP53 (breast cancer by the age of 50 years; disease cluster belonging to disease group cancer (Genetic Association Database))
GNB3 (body mass; glucose tolerance; insulin; lipids; blood pressure, arterial; heart rate; autonomic nervous system; disease cluster belonging to disease group metabolic (Genetic Association Database))
ABCA1 (coronary stenosis; diabetes complications; disease cluster belonging to disease group cardiovascular (Genetic Association Database))
IL1A, IL1B, IL1RN (aortic aneurysm, abdominal; arteriosclerosis; disease cluster belonging to disease group cardiovascular (Genetic Association Database))
GYS1 (glycogen synthase protein in muscle; disease cluster belonging to disease group metabolic (Genetic Association Database))
F8, F9 (factor viii and factor ix genes; disease cluster belonging to disease group hematological (Genetic Association Database))
NAT1, NAT2, PAK1 (jaw abnormalities; any structural anomaly of the bony framework of the mouth where the teeth are held (Mammalian Phenotype Ontology, MP_0000454))
ABCB1 (leukemia, erythroblastic, acute; leukemia, megakaryoblastic, acute; leukemia, monocytic, acute; leukemia, myeloid; leukemia, myeloid, acute; leukemia, myelomonocytic, acute; leukemia, promyelocytic, acute; disease cluster belonging to disease group cancer (Genetic Association Database))
IL1B, IL4R, IL6 (blood coagulation disorders; inflammation; nervous system diseases; disease cluster belonging to disease group hematological (Genetic Association Database))
ITGA2, VWF (von willebrand disease; von willebrand diseases; disease cluster belonging to disease group hematological (Genetic Association Database))
GHR (acromegaly; body weight; disease cluster belonging to disease group metabolic (Genetic Association Database))
APOH, F13A1, F2, F5 (antiphospholipid syndrome; thrombosis; disease cluster belonging to disease group immune (Genetic Association Database))
ADRB2 (salmeterol with or without fluticasone propionate; disease cluster belonging to disease group pharmacogenomic (Genetic Association Database))
CILP (body weight; spinal diseases; disease cluster belonging to disease group unknown (Genetic Association Database))
HLA-B (drug toxicity; epidermal necrolysis, toxic; epilepsy; stevens-johnson syndrome; disease cluster belonging to disease group unknown (Genetic Association Database))
PON1 (pon1 activity; disease cluster belonging to disease group normalvariation (Genetic Association Database))
PRNP (neuropathy, hereditary motor and sensory; disease cluster belonging to disease group neurological (Genetic Association Database))
EPO, PNMT (acute kidney injury; Sudden loss of renal function, as manifested by decreased urine production, and a rise in serum creatinine or blood urea nitrogen concentration (azotemia). (Human Phenotype Ontology, HP_0001919))
TG (congenital goiter and defective tg synthesis.; disease cluster belonging to disease group other (Genetic Association Database))
USF2 (biliary atresia; choledochal cyst;; disease cluster belonging to disease group metabolic (Genetic Association Database))
CCND1 (pituitary neoplasms)
APOE (alzheimer disease; atrophy; disease cluster belonging to disease group neurological (Genetic Association Database))
PON2 (cardiovascular diseases; diabetes mellitus, type 2; kidney diseases; disease cluster belonging to disease group cardiovascular (Genetic Association Database))
HCP5, HLA-B, NAT2 (drug hypersensitivity; hiv infections; [x]human immunodeficiency virus disease; disease cluster belonging to disease group unknown (Genetic Association Database))
ACE, AGTR1 (coronary artery disease; myocardial ischemia; disease cluster belonging to disease group cardiovascular (Genetic Association Database))
APOE (alzheimer disease; alzheimer's disease; down syndrome; olfaction disorders; disease cluster belonging to disease group neurological (Genetic Association Database))
KRAS (colorectal cancer ; lung cancer; disease cluster belonging to disease group cancer (Genetic Association Database))
CCR5, HLA-DRB1, NOD2 (pulmonary sarcoidosis)
